Organism: Homo sapiens
Source: Harmonizome dataset Pathway Commons Protein-Protein Interactions
Set type: interacting protein
Association: protein-protein associations from low-throughput or high-throughput protein-protein interaction data
Measurement: association by data aggregation

Genes (3):
- IPCEF1 (interaction protein for cytohesin exchange factors 1)
- MAX (MYC associated transcriptional regulator X)
- UBC (ubiquitin C)

Set: CYTH4
cytohesin 4. The protein encoded by this gene is a member of the PSCD family. Members of this family have identical structural organization that consists of an N-terminal coiled-coil motif, a central Sec7 domain, and a C-terminal pleckstrin homology (PH) domain. The coiled-coil motif is involved in homodimerization, the Sec7 domain contains guanine-nucleotide exchange protein (GEP) activity, and the PH domain interacts with phospholipids and is responsible for association of PSCDs with membranes. Members of this family appear to mediate the regulation of protein sorting and membrane trafficking. The encoded protein exhibits GEP activity in vitro with both ARF1 and ARF5 but is inactive with ARF6. The structures of this gene and CYTH1 are very similar. [provided by RefSeq, Aug 2008] (NCBI Entrez Gene Database, 27128)
Link: http://www.ncbi.nlm.nih.gov/gene/27128
